# intrinsic apoptotic signaling pathway

Organism: Gallus gallus
Source: Gene Ontology annotations
Aspect: biological process
Evidence codes: IBA biological aspect of ancestor; IEA electronic annotation

The series of molecular signals in which an intracellular signal is conveyed to trigger the apoptotic death of a cell. The pathway starts with reception of an intracellular signal (e.g. DNA damage, endoplasmic reticulum stress, oxidative stress etc.), and ends when the execution phase of apoptosis is triggered. The intrinsic apoptotic signaling pathway is crucially regulated by permeabilization of the mitochondrial outer membrane (MOMP).

Genes annotated directly (2):
- CARD8 (caspase recruitment domain family, member 8): involved in, IBA
- IFI27L2 (interferon, alpha-inducible protein 27-like 2): involved in, IBA

Genes annotated directly: involved in, IEA (6):
- A0A8V0ZGA5
- APOPT1 (apoptogenic 1, mitochondrial)
- BAK1 (BCL2 antagonist/killer 1)
- HIP1R (huntingtin interacting protein 1 related)
- LAPTM5 (lysosomal protein transmembrane 5)
- MLLT11 (myeloid/lymphoid or mixed-lineage leukemia; translocated to, 11)

Further genes annotated to more specific terms (76):
A0A8V0XAB0, A0A8V0XIN7, A0A8V0XJM7, A0A8V0ZC85, AEN, APAF1, ARL6IP5, ATF2, ATF4, ATM, ATP2A3, BCL2, BCL2L1, BCL2L10, BNIP3, BOK, BRSK1, CASP2, CASP6, CDIP1, CEBPB, CHAC1, CHEK2, CRIP1, CRIP2,
CYP1B1, DAB2IP, DDIT4, DDX5, DIABLO, DNAJC10, DYRK2, E2F1, EP300, EPHA2, ERN1, ERN2, ERO1A, FNIP2, GSKIP, HIC1, HIC2, HIPK2, HTRA2, IKBKE, ITPR1, JMY, MAP3K5, MCL1, MYBBP1A,
PDCD10, PDK1, PML, PMLL, POU4F1, PPP1R13B, PRKDC, QRICH1, RPS27L, SELENOK, SFN, SIRT1, SNW1, STK11, STK24, STK25, TMEM109, TMEM117, TNFRSF1B, TOPORS, TP53, TP53BP2, TP73, UACA, USP28,
ZNF622

Identifier: GO:0097193
Synonyms: intrinsic apoptotic pathway; intrinsic apoptotic signalling pathway; mitochondrial-mediated apoptotic pathway
Parent terms: is a intracellular signal transduction; is a apoptotic signaling pathway
Child terms with annotated genes: intrinsic apoptotic signaling pathway in response to DNA damage (42); intrinsic apoptotic signaling pathway in response to oxidative stress (12); intrinsic apoptotic signaling pathway in response to endoplasmic reticulum stress (17); intrinsic apoptotic signaling pathway by p53 class mediator (21); intrinsic apoptotic signaling pathway in response to hypoxia (2)
